Organism: Mus musculus
Source: DoRothEA, low-confidence levels D and E
Confidence scale: A (highest, curated) to E (lowest, predicted from motifs or co-expression)

Confidence E, positive mode of regulation (2413):
1110059G10Rik, 1700003F12Rik, 1700013H16Rik, 1700040F15Rik, 1810030O07Rik, 2310061I04Rik, 2700049A03Rik, 3110001I22Rik, 3110040N11Rik, 3830403N18Rik, 4931414P19Rik, 4933405L10Rik, 4933427D14Rik, 5730455P16Rik, 6430548M08Rik, 6430571L13Rik, A130010J15Rik, A430005L14Rik, Aaas, Aars2, Aarsd1, Abat, Abca5, Abcd3, Abcd4,
Abce1, Abhd10, Abhd11, Abhd14b, Abhd15, Abhd17c, Abhd3, Abo, Abtb1, Acaa1a, Acaa1b, Acad10, Acad12, Acadsb, Acbd4, Acbd7, Acer3, Acin1, Acot1, Acot13, Acot2, Acot3, Acot5, Acox1, Acox2,
Acp6, Acsf2, Acsl5, Acss2, Actb, Actl6a, Acvr1b, Acvr2b, Acy1, Acyp1, Adap1, Adar, Adck5, Adcy6, Adgrf1, Adhfe1, Adi1, Adpgk, Afdn, Aff1, Ago3, Agpat1, Agpat5, Agrn, Agxt,
Ahnak2, Ahsa1, AI661453, Ajap1, Akap11, Akap9, Akr1e1, Akt2, Aldh3b1, Aldh6a1, Alg10, Alg6, Alkbh3, Alkbh4, Alkbh6, Alms1, Alpk1, Amfr, Ammecr1, Ammecr1l, Anapc2, Anapc4, Anapc5, Anapc7, Angel2,
Ankar, Ankdd1a, Ankef1, Ankfy1, Ankhd1, Ankle2, Ankrd13a, Ankrd17, Ankrd52, Anks4b, Anks6, Ankzf1, Anxa9, Ap1g1, Ap1g2, Ap1s3, Ap3m2, Ap4b1, Ap5b1, Ap5m1, Aph1a, Aph1b, Aph1c, Apobec3, Apom,
Appl2, Aqp6, Arap3, Arel1, Arf2, Arfgap1, Arfgef2, Arfip1, Arfip2, Arglu1, Arhgap11a, Arhgap12, Arhgap19, Arhgap27, Arhgap32, Arhgap4, Arhgap45, Arhgap8, Arhgef1, Arhgef2, Arhgef37, Arhgef7, Arhgef9, Arid3b, Arl10,
Arl6, Arln, Armcx4, Arrdc1, Artn, Arv1, Asap3, Asb16, Asb3, Ascc3, Asgr1, Ash1l, Asl, Aspdh, Aspscr1, Aste1, Atad2b, Atad5, Atat1, Atcay, Atf7, Atg13, Atg14, Atg2a, Atm,
Atmin, Atp13a1, Atp1a1, Atp1b2, Atp1b4, Atp5pf, Atp6v0a1, Atp6v1a, Atp6v1e1, Atp7b, Atp8b2, Atr, Atrn, Atxn2, Atxn3, Atxn7, Atxn7l3b, AU040320, Avl9, AW554918, B3gnt6, B4galnt2, Bag5, Baiap3, Bax,
Baz2a, Baz2b, Bbs1, Bbs2, Bbs4, Bbs7, Bbs9, BC005537, BC024978, BC025920, BC035947, BC048403, BC053393, BC055324, Bcar1, Bcat1, Bcat2, Bckdha, Bcl2l14, Bcl2l15, Bclaf3, Bdh1, Bdp1, Bicral, Bid,
Bin2, Bivm, Bkgd, Bms1, Boll, Bora, Bphl, Bptf, Brcc3, Brd10, Brd2, Brd3, Brf1, Brf2, Bri3bp, Bricd5, Brip1, Brk1, Brpf3, Btbd8, Bud23, Bysl, C030006K11Rik, C130074G19Rik, C2cd3,
C2cd5, C330018D20Rik, Ca14, Ca5a, Ca7, Cabp2, Cacfd1, Cacna1s, Cacna2d1, Cacng8, Calhm2, Cand1, Capn3, Caprin2, Caps2, Capza1, Capza1b, Carf, Cars1, Casp1, Casp2, Casp3, Casp6, Casp8, Casp8ap2,
Cbll1, Cc2d1b, Ccar2, Ccdc106, Ccdc120, Ccdc125, Ccdc138, Ccdc14, Ccdc18, Ccdc180, Ccdc190, Ccdc191, Ccdc198, Ccdc28a, Ccdc30, Ccdc59, Ccdc66, Ccdc68, Ccdc77, Ccdc88b, Ccdc88c, Ccdc92, Ccdc9b, Cchcr1, Ccl19,
Ccl28, Ccna2, Ccnc, Ccne1, Ccne2, Ccnf, Ccnj, Ccnl2, Ccnt1, Ccnt2, Cct2, Cct6a, Cct6b, Ccz1, Cd151, Cd300lb, Cd46, Cd53, Cd81, Cdc42bpg, Cdcp1, Cdh18, Cdh7, Cdk12, Cdk13,
Cdk5rap1, Cdk5rap3, Cdkn2aip, Cdnf, Cdpf1, Cds1, Cds2, Cebpz, Celf1, Celf2, Celf4, Celsr1, Cenpc1, Cenpv, Cep112, Cep135, Cep162, Cep170, Cep250, Cep290, Cep295, Cep43, Cep44, Cep57l1, Cep78,
Cep85, Cep95, Cep97, Cept1, Cers5, Ces3a, Ces3b, Ces5a, Cfap157, Cfap44, Cfap54, Cfap73, Cfap74, Cfap97d1, Chaf1a, Chaf1b, Champ1, Chd1l, Chd8, Chdh, Chfr, Chic1, Chka, Chn1, Chrna4,
Chuk, Ciao1, Cilp, Cirbp, Cirsr, Cisd3, Cited1, Ckmt1, Clasrp, Clcc1, Clcn2, Clcnka, Clcnkb, Cldn18, Cldn4, Clk2, Clk3, Clk4, Cln3, Clpb, Clpp, Cmtm7, Cmtr1, Cmtr2, Cnbd2,
Cnnm4, Cnot1, Cnot11, Cnot6, Cnot9, Cnppd1, Cnpy1, Cnpy2, Cnr2, Cntd1, Cntrl, Coa3, Coa5, Cog1, Cog2, Cog3, Cog7, Col4a3, Col4a5, Col5a3, Commd3, Cops9, Coq10a, Coq4, Coq6,
Coq7, Coq8a, Coro2a, Cox18, Cox6b2, Cplane1, Cpsf6, Cpsf7, Cptp, Cracr2b, Crb2, Crb3, Creb3l4, Crebzf, Crlf3, Crot, Cryab, Crybg1, Crygb, Csad, Csk, Csnk1g1, Cspp1, Csrnp3, Cstf1,
Cstf2t, Ctc1, Ctdspl, Ctnnbip1, Ctnnd1, Ctns, Ctps1, Ctps2, Cul9, Cxadr, Cyb5d2, Cyb5rl, Cybc1, Cyfip2, Cyp19a1, Cyp20a1, Cyp2r1, Cyp3a11, Cyp3a13, Cyp3a16, Cyp3a25, Cyp3a41a, Cyp3a41b, Cyp3a44, Cyp3a57,
Cyp3a59, Cyp4f13, Cyp4f16, Cyp4f17, Cyp4f37, Cyrib, Cysltr1, Cyth1, Dapk1, Dapk2, Dars2, Daxx, Dazap2, Dazl, Dbf4, Dbt, Dcaf1, Dcaf11, Dcaf13, Dcaf15, Dcaf17, Dck, Dclre1c, Dcp1a, Dcp1b,
Dcst1, Ddb2, Ddhd2, Ddx17, Ddx18, Ddx19a, Ddx19b, Ddx20, Ddx31, Ddx39a, Ddx39b, Ddx46, Ddx47, Ddx52, Ddx55, Def6, Dennd10, Dennd1b, Dennd2d, Det1, Dffb, Dgcr6, Dgka, Dgkq, Dhcr24,
Dhrs11, Dhrs13, Dhrs4, Dhtkd1, Dhx15, Dhx32, Dhx33, Dhx37, Dhx38, Dhx57, Dhx8, Dhx9, Dip2a, Dis3, Dis3l, Dixdc1, Dkc1, Dlg3, Dlk2, Dmac2l, Dmap1, Dmrta2, Dmtf1, Dmtf1l, Dnaaf2,
Dnah1, Dnaja1, Dnajc1, Dnajc11, Dnajc14, Dnajc16, Dnajc2, Dnajc22, Dnajc27, Dnajc28, Dnajc4, Dnajc5b, Dnase1l1, Dnhd1, Dnm2, Dnmt1, Dnmt3b, Dnmt3c, Dock6, Dok1, Dolpp1, Dop1a, Dph1, Dph2, Dph3,
Dpy19l3, Dram2, Drc5, Dsn1, Dst, Dstn, Dtx2, Duox1, Dusp28, Dydc1, Eapp, Edc4, Edn2, Edrf1, Eed, Efcab7, Eftud2, Eid2b, Eif2ak1, Eif3a, Eif3j1, Eif3j2, Eif4ebp3, Eif5, Elapor1,
Elmo3, Elmod3, Eloa, Elob, Elp1, Emc1, Emsy, Engase, Entpd2, Entpd4, Entpd4b, Entpd5, Entpd7, Ep400, Epc1, Epcip, Epg5, Epm2aip1, Epn3, Epor, Eppin, Eprs1, Eps8l2, Epx, Ercc2,
Ercc3, Ercc5, Ercc6, Ergic1, Eri2, Erlin1, Ermap, Ermard, Ermardl2, Esrp2, Etaa1, Etfbkmt, Etl4, Etnk1, Evi2, Evi2b, Ewsr1, Exd1, Exoc1, Exoc3, Exoc7, Exoc8, Exosc2, Exph5, Extl2,
Ezh2, F11r, F7, Faah, Fahd2a, Fam111a, Fam120b, Fam149b, Fam161b, Fam185a, Fam186b, Fam209, Fam217b, Fam221a, Fam227b, Fam234a, Fam47e, Fan1, Fancd2, Fanci, Fancl, Fancm, Farp2, Fastkd3, Fat2,
Fbrs, Fbxl20, Fbxl4, Fbxl8, Fbxo21, Fbxo22, Fbxo36, Fbxo48, Fcho1, Fchsd1, Fcsk, Fech, Fer1l5, Ffar2, Fgf11, Fgf5, Fgf8, Fhip1b, Fignl1, Fkbp15, Fkbp4, Flvcr1, Fmo4, Fmo5, Fmr1,
Fn3k, Fn3krp, Fndc3b, Fpgt, Frat1, Frk, Frs3, Fsaf1, Fscn1, Fsd2, Ftcd, Fubp1, Fus, Fuz, Fxyd2, Fxyd6, Fzd4, Fzd6, G2e3, G3bp1, Gabarap, Gabbr1, Gabpa, Gabrg3, Gak,
Galnt15, Galnt3, Galnt7, Ganc, Gart, Gata4, Gatc, Gbgt1, Gcc1, Gcdh, Gcn1, Gcsam, Gdpd5, Gdpgp1, Gemin4, Gen1, Get4, Ggt6, Ghdc, Ghitm, Gigyf1, Gigyf2, Gipr, Git2, Gk5,
Glb1l3, Glipr1l1, Glipr1l3, Gmnn, Gmps, Gnai2, Gng7, Gnl2, Gnl3, Gnl3l, Gnpnat1, Gon4l, Gopc, Gorab, Gosr1, Gp1ba, Gpatch1, Gpatch2l, Gpc2, Gper1, Gphr, Gpn3, Gpr135, Gpr137, Gpr137c,
Gpr146, Gpr15lg, Gpr34, Gpr61, Gpr65, Gpr75, Gprasp1, Gpsm1, Gpt, Gramd1a, Gramd1c, Gramd2a, Gramd4, Greb1, Grid2ip, Grin2c, Gripap1, Grk2, Gsg1, Gsk3b, Gss, Gstk1, Gsto2, Gstz1, Gtf2h3,
Gtf2ird2, Gtf3c2, Gtf3c4, H1f7, H2bw2, H4f16, Hace1, Hacl2, Hap1, Hars1, Haus2, Haus3, Haus6, Havcr1, Hbs1l, Hc, Hcar1, Hcfc1r1, Hcn3, Hdac1, Hdac7, Hdhd5, Heatr1, Heatr4, Hectd3,
Helb, Hells, Helz, Hemk2, Herc4, Herpud1, Hes2, Hexd, Hexim1, Hexim2, Hfe, Hhatl, Hhipl2, Hhla1, Hid1, Hip1, Hip1r, Hltf, Hmgcl, Hmgn3, Hmgxb3, Hnf1a, Hnmt, Hnrnpa0, Hnrnpab,
Hnrnpd, Hnrnph1, Hnrnpr, Hnrnpu, Hook1, Hoxb3, Hpcal4, Hps4, Hpse2, Hsd17b1, Hsd17b8, Hsp90aa1, Hsp90ab1, Hspa14, Hspa5, Hspa8, Hspa9, Hspbap1, Hspd1, Hsph1, Htatip2, Hycc2, Hykk, Hypk, Iapp,
Iars1, Ica1, Ica1l, Ice1, Ice2, Idi1, Ifnar2, Ifnlr1, Ift140, Ift27, Ift80, Igf2r, Igfals, Ikbkb, Il10rb, Il16, Il17f, Il17rb, Il17re, Il1rap, Ilf3, Impa2, Impg1, Inca1, Inha,
Ino80d, Ints11, Ints14, Ints3, Ints6l, Ints8, Ints9, Intu, Invs, Ip6k2, Ippk, Iqank1, Iqcb1, Iqcc, Iqcn, Irak4, Ireb2, Irf3, Irf4, Irf6, Irf9, Isg20l2, Itfg2, Itgb4, Ivd,
Izumo2, Izumo4, Jade2, Jak3, Jkamp, Jkampl, Jpt2, Jrk, Jup, Kansl1, Kansl1l, Kansl3, Kat14, Katnal2, Kbtbd3, Kcna7, Kcnab1, Kcnj11, Kcnk6, Kcnmb3, Kcp, Kctd15, Kctd3, Kctd7, Kdm1a,
Kdm2a, Kdm4c, Khdc1a, Khdc1b, Khdc1c, Khdc4, Khdrbs1, Khnyn, Khsrp, Kif12, Kif22, Kif27, Kif3a, Kin, Klc1, Klc4, Klf8, Klhdc10, Klhdc4, Klhdc7a, Klhl22, Klhl28, Klhl36, Klhl42, Klk13,
Klk6, Kmt2b, Kmt2d, Kmt5b, Kpnb1, Krabd3, Krt25, Krtcap2, Krtcap3, L1td1, L2hgdh, L3mbtl1, Lage3, Lamb3, Lancl2, Larp1, Larp4, Larp4b, Las1l, Lat2, Lats1, Lbhd1, Lce1e, Lce1g, Lcmt1,
Lcn10, Lcn6, Ldah, Ldb1, Ldha, Lefty1, Lefty2, Leng8, Letm1, Letmd1, Lgr4, Lhx4, Lias, Limd2, Limk2, Lims2, Lins1, Lipg, Llgl2, Lman2, Lmf1, Lmln, Lmtk2, Lmx1b, Lonp2,
Lpin3, Lpo, Lpxn, Lrba, Lrch3, Lrch4, Lrig2, Lrp6, Lrrc32, Lrrc37a, Lrrc45, Lrrc56, Lrrc66, Lrrk1, Lsg1, Lss, Ltap1, Ltb, Ltb4r2, LTO1, Luc7l2, Luc7l3, Lurap1, Ly6d, Ly75,
Ly96, Lypd6b, Lyplal1, Lyrm9, Lysmd3, Lyst, Lztfl1, Lzts3, M6pr, Mab21l3, Macir, Mad2l2, Maml1, Man2b1, Map10, Map3k1, Map3k12, Map3k13, Map3k15, Map3k7, Mapda, Mapk13, Mapk8, Mapk8ip3, Mapkapk5,
Mapkbp1, Marchf1, Marchf6, Mars2, Marveld2, Marveld3, Mas1, Maskbp3, Masp2, Mat1a, Mau2, Mavs, Mbd1, Mbd6, Mblac2, Mbnl3, Mbtd1, Mc1r, Mccc1, Mccc2, Mcm3ap, Mcrip2, Mctp2, Mdc1, Mdm4,
Mdn1, Me1, Mecom, Med1, Med14, Med23, Med24, Med28, Med29, Megf8, Mettl15, Mettl2, Mettl3, Mettl4, Mettl6, Mfn1, Mfng, Mfsd2b, Mfsd8, Mga, Mgat4a, Mgat4b, Mgat4c, Mgme1, Mief1,
Mief2, Mill1, Mill2, Mims1, Mindy1, Mindy2, Mink1, Mios, Mipol1, Mix23, Mkrn2os, Mks1, Mlh3, Mllt10, Mmadhc, Mmel1, Mms19, Mnmip1, Mocs3, Mogs, Mon2, Morn4, Mphosph10, Mphosph8, Mphosph9,
Mppe1, Mpv17l, Mre11a, Mrgprf, Mrnip, Mroh1, Mrpl42, Mrpl45, Mrps14, Mrs2, Ms4a10, Ms4a8a, Msantd2, Msh5, Msl2, Msl3, Msn, Mta2, Mtbp, Mterf2, Mtfmt, Mtfr1l, Mtg1, Mthfd2l, Mthfsd,
Mtmr1, Mtmr14, Mtmr3, Mtmr4, Mtnap1, Mtpap, Mtres1, Mtrf1, Mtrfr, Mtss1, Mtx1, Mtx3, Muc20, Muc4, Mybbp1a, Mycl, Myh14, Myh3, Myl9, Mylk3, Myo15b, Myo19, Myo1f, Myo5c, Myo6,
Myo9b, Myt1l, N4bp2l2, Naa15, Naa40, Nadsyn1, Naglu, Nampt, Napepld, Napsa, Nars1, Nat1, Nat10, Nat14, Nat2, Nat3, Nbeal1, Nbeal2, Ncapd2, Ncbp1, Ncbp3, Ncln, Ndc1, Ndfip2, Ndufaf6,
Necap2, Neil1, Nek3, Nek8, Nek9, Nelfa, Neu3, Neurl4, Nfat5, Nfatc2ip, Nfe2l3, Nfkbie, Nfs1, Nfyc, Ngly1, Nhlrc2, Nhlrc3, Nhsl3, Niban3, Nicn1, Nif3l1, Nifk, Nip7, Nipal2, Nisch,
Nkain1, Nkapd1, Nktr, Nlrc5, Nlrx1, Nmi, Nmral1, Noc2l, Noc3l, Nol11, Nol4l, Nol6, Nol9, Nolc1, Nom1, Nono, Nop14, Nop56, Nos1, Nos3, Noxa1, Npc1l1, Npepl1, Npffr1, Nphs1,
Npm2, Nptxr, Nr1i3, Nr2c1, Nr2c2, Nr5a1, Nrbp1, Nrde2, Nrg4, Nsd1, Nsd3, Nsmce4a, Nsun2, Nsun3, Nt5c3, Ntmt1, Ntn3, Nub1, Nucleolin, Nudcd1, Nudt13, Nudt14, Nudt19, Nudt5, Nudt6,
Nufip2, Numa1, Numb, Nup188, Nup205, Nup214, Nup42, Nup43, Nup50, Nup50l, Nup88, Nupr1, Nutm2, Oard1, Oca2, Ociad2, Odf2l, Ofd1, Ogt, Olig2, Omp, Ophn1, Opn3, Oprl1, Or2l5,
Or52r1, Or52r1b, Or52r1c, Orai3, Orc1, Orc4, Orc6, Osbpl3, Osgep, Osgepl1, Osgin2, Otud3, Otulin, Oxa1l, Oxnad1, P2rx1, P2rx4, P2ry2, Paics, Pak2, Pak4, Pakap, Palm3, Pan3, Pank1,
Panx1, Paqr5, Pard6b, Parl, Parn, Parp11, Parp12, Parp14, Parp2, Pask, Patz1, Paxbp1, Paxip1, Paxx, Pcbd2, Pcca, Pcdhga6, Pcdhgc4, Pcdhgc5, Pcf11, Pcgf3, Pcm1, Pcmt1, Pcmtd1, Pcmtd2,
Pcnx4, Pcp2, Pcx, Pdcd11, Pdcd4, Pdcd6, Pdcl2, Pde12, Pde6a, Pde6b, Pdha1, Pdp2, Pdss1, Pdx1, Peg12, Pelo, Pex1, Pex11a, Pex11b, Pfas, Pfdn2, Pfkfb2, Pgap3, Pgap6, Pgbd1,
Pglyrp2, Pgpep1, Pgpep1l, Phaf1, Phc1, Phc3, Pheta1, Phf11a, Phf11b, Phf11c, Phf11d, Phf12, Phf20, Phf7, Phf8, Phip, Phka2, Phkg2, Phlda3, Phldb3, Phtf1, Phykpl, Pi16, Pi4kb, Piezo2,
Pigb, Pigg, Pigl, Pign, Pigo, Pigv, Pik3ip1, Pik3r5, Pim1, Pisd, Pitpnm2, Piwil1, Pkd2l2, Pkdrej, Pla2g12a, Pla2g4b, Pla2g4e, Plcb4, Plcd3, Plch1, Plcxd1, Plec, Plekha6, Plekhg5, Plekhh1,
Plekhs1, Plk1, Plk5, Plpp5, Plpp6, Plppr2, Pltp, Plxna3, Plxna4, Plxnd1, Pml, Pmm1, Pmm2, Pnisr, Pnn, Pnpo, Poc5, Pofut2, Pogk, Pogz, Pold4, Polg2, Polh, Poli, Poll,
Polm, Poln, Polr1a, Polr1b, Polr1c, Polr2b, Polr2d, Polr2h, Polr2j, Polr3a, Polr3c, Polr3d, Polr3e, Pom121, Pomt1, Pon2, Popdc3, Porcn, Ppat, Pphln1, Ppil2, Ppip5k1, Ppip5k2, Ppm1k, Ppp1r1b,
Ppp1r21, Ppp1r26, Ppp1r3e, Ppp1r8, Ppp6c, Pprc1, Ppt2, Pptc7, Ppwd1, Prap1, Prdm15, Prdm2, Prdm4, Prepl, Prickle4, Prima1, Primpol, Prkab1, Prkcz, Prkdc, Prmt5, Prmt7, Prmt8, Prmt9, Proca1,
Prodh, Prom2, Prorp, Proser1, Proser3, Prox2, Prpf19, Prpf3, Prpf38a, Prpf4, Prpf40a, Prpf40b, Prpf4b, Prr14l, Prr19, Prr22, Prr23a1, Prr23a2, Prr23a3, Prr23a4, Prrc2b, Prrc2c, Prrg4, Prss36, Prune1,
Psd4, Psmb10, Psmb8, Psme2, Psme2b, Psme3ip1, Ptar1, Ptbp1, Ptch1, Ptpn18, Ptpn2, Ptpn3, Ptprf, Pum3, Pura, Pus3, Pus7, Pus7l, Pvrig, Pwwp2a, Pxdn, Pxmp4, Pyroxd1, Qrfp, Qsox2,
Qtrt2, Rab11fip4, Rab19, Rab26, Rab27b, Rab29, Rab2b, Rab33b, Rab3b, Rab40b, Rab9b, Rabl2, Rad23a, Rad51d, Ralgapa1, Ralgps1, Rap1gap, Rap2b, Rapgefl1, Rasa1, Rasef, Rasgrp1, Rassf6, Rassf7, Rbak,
Rbbp6, Rbis, Rbm12, Rbm12b1, Rbm12b2, Rbm25, Rbm26, Rbm33, Rbm34, Rbm41, Rbm45, Rbm48, Rbm5, Rbmx, Rbmxl1, Rcan3, Rcc2, Rcor3, Rdh13, Recql5, Relb, Relch, Reps2, Retreg2, Retreg3,
Rfc5, Rfwd3, Rfxap, Rgs3, Rgs9bp, Rhbdl2, Rhbg, Rhobtb2, Rhpn1, Rhpn2, Riok1, Riox2, Ripk3, Rlf, Rmnd1, Rnaseh1, Rnf103, Rnf13, Rnf139, Rnf170, Rnf213, Rnf222, Rnf44, Rnf6, Rnft1,
Rnpc3, Rnpep, Rpain, Rpap2, Rpia, Rpl21, Rpl7, Rpl7l1, Rps6ka1, Rps6ka6, Rreb1, Rrp1b, Rsbn1l, Rsl1, Rslcan18, Rsph1, Rsph10b, Rtl8a, Rtl8b, Rtl8c, Rubcnl, Rufy2, Rwdd3, Rxrb, S100pbp,
Sack1f, Sack1h, Sag, Sall3, Samd10, Samd12, Samd13, Sap130, Sap18, Sap18b, Sapcd1, Sar1b, Sart3, Sass6, Saxo6, Scaf8, Scai, Scly, Sco1, Scrn3, Sdad1, Sdhaf4, Sdr39u1, Sdr42e1, Sec14l4,
Sec22c, Sec24c, Sec31b, Seh1l, Sel1l3, Selenbp1, Selenbp2, Selenoi, Sema4d, Sema4g, Sema5b, Sepsecs, Septin9, Serac1, Serinc5, Serpina10, Serpinb9, Serpinb9b, Serpinb9c, Serpinb9d, Serpinb9e, Serpinb9f, Serpinb9g, Serpinb9h, Serpinh1,
Setd4, Setd5, Setd6, Setdb1, Setdb2, Sf1, Sf3b6, Sfi1, Sfr1, Sft2d1, Sft2d2, Sfxn1, Sfxn2, Sfxn5, Sgk3, Sgpl1, Sh2b3, Sh3bp1, Sh3bp2, Sh3rf2, Sh3yl1, Shfl, Shisa9, Shmt1, Shprh,
Sidt1, Siglece, Sike1, Sin3b, Sipa1l3, Sirpa, Sirpb1a, Sirpb1b, Sirpb1c, Sirt3, Sirt5, Sirt7, Ska1, Skic3, Skida1, Skor1, Skp2, Slc12a4, Slc12a9, Slc13a5, Slc15a2, Slc15a3, Slc16a11, Slc16a5, Slc18b1,
Slc20a1, Slc22a21, Slc22a23, Slc22a5, Slc25a10, Slc25a14, Slc25a16, Slc25a38, Slc25a40, Slc25a44, Slc25a45, Slc25a48, Slc26a2, Slc27a1, Slc27a4, Slc28a2, Slc28a2b, Slc29a2, Slc2a9, Slc30a7, Slc33a1, Slc33a2, Slc35a1, Slc35a3, Slc35b3,
Slc35e3, Slc35h1, Slc36a2, Slc37a1, Slc37a4, Slc38a11, Slc38a9, Slc39a4, Slc39a9, Slc43a1, Slc49a3, Slc51a, Slc5a5, Slc60a2a, Slc60a2b, Slc60a2c, Slc71a2, Slc75a1, Slc7a1, Slc8b1, Slc9a4, Slc9a8, Slc9d1, Slf2, Slx,
Slx4ip, Slxl1, Sly, Smad4, Smarcad1, Smarcc2, Smarcd1, Smc6, Smcr8, Smg1, Smg7, Smim10l2a, Smim19, Smim8, Smpd2, Smpdl3a, Smtn, Smtnl1, Smtnl2, Smug1, Snapc3, Snapc4, Sned1, Snhg4, Snip1,
Snrnp35, Snrnp70, Snx14, Snx15, Snx20, Snx5, Socs3, Sox13, Sp110, Spaca7, Spata18, Spata32, Spats1, Spdye4a, Spdye4b, Specc1l, Spg7, Sphk1, Sphk2, Spib, Spice1, Spidr, Spint1, Spire2, Spmip4,
Spns1, Spp2, Sprtn, Spry3, Spryd4, Spsb3, Sptbn4, Sptlc1, Spty2d1, Srcap, Srd5a1, Srfbp1, Srpk1, Srrm1, Srrm2, Srsf11, Ssh2, Ssrp1, St3gal5, St3gal6, Stag3, Stam2, Stil, Stim2, Stip1,
Stk31, Stk36, Stk38, Stkld1, Stmn1, Stmn3, Stox2, Stpg3, Strada, Strbp, Stx16, Stx17, Stx18, Stx19, Stx1b, Stx7, Stx8, Stxbp2, Stxbp4, Styxl1, Suds3, Sugp2, Sult1b1, Sult5a1, Suox,
Supt20, Supt4a, Susd1, Suv39h1, Suv39h2, Sv2a, Svop, Swsap1, Swt1, Sycp2, Sycp3, Syncrip, Syne4, Synj2, Synj2bp, Sypl2, Syt17, Szt2, Tab1, Tada1, Taf1, Taf13, Taf2, Taf6l, Taf8,
Tapbp, Tarbp1, Tars2, Tas2r108, Tasor, Tasor2, Tatdn2, Tatdn3, Tbc1d13, Tbc1d14, Tbc1d16, Tbc1d30, Tbc1d31, Tbc1d8b, Tbc1d9b, Tbck, Tbl1xr1, Tbp, Tc2n, Tcea3, Tceanc, Tcf20, Tcf23, Tcf3, Tctn1,
Tctn2, Tecta, Tedc1, Tektip1, Ten1, Tesmin, Tet2, Tet3, Tex10, Tex264, Tex56, Tfam, Tfg, Tfip11, Tgfa, Tgfbi, Tgif1, Tgoln1, Tgs1, Them4, Thyn1, Tia1, Timd2, Timeless, Tirap,
Tjap1, Tk2, Tkfc, Tm9sf4, Tmc6, Tmco2, Tmco4, Tmco6, Tmem128, Tmem138, Tmem139, Tmem161b, Tmem164, Tmem168, Tmem170, Tmem191, Tmem201, Tmem212, Tmem213, Tmem218, Tmem220, Tmem223, Tmem236, Tmem254, Tmem33,
Tmem39a, Tmem41b, Tmem42, Tmem44, Tmem52b, Tmem62, Tmem63a, Tmem65, Tmem67, Tmem68, Tmem80, Tmem86a, Tmem9b, Tmppe, Tmub2, Tnf, Tnfrsf11a, Tnpo3, Tnrc6a, Tnrc6c, Tns1, Top1, Top3a, Topbp1, Tor1a,
Tor2a, Tpm4, Tppp, Tpr, Tra2a, Traf4, Traf7, Trappc10, Trappc14, Trappc2, Trappc6a, Trim13, Trim14, Trim25, Trim27, Trim35, Trim37, Trim45, Trim52, Trim56, Trim6, Trim63, Trim66, Trim72, Trmo,
Trmt10b, Trmt13, Trmt2b, Trmt44, Trmt5, Trmt6, Trmu, Trnt1, Trp53bp1, Trp53inp1, Trpm4, Trpt1, Trub2, Tsen54, Tsga10ip, Tspyl5, Tsr1, Tssk4, Tst, Tstd2, Ttc13, Ttc14, Ttc17, Ttc21a, Ttc21b,
Ttc22, Ttc34, Ttc38, Ttc7, Ttc8, Ttf2, Ttll11, Ttll3, Ttll4, Ttll6, Ttyh2, Tubb3, Tube1, Tubgcp5, Tubgcp6, Tut1, Tut4, Twnk, Txnl4b, Txnrd2, Tyk2, Tysnd1, Tyw5, U2af1, U2surp,
Uba1, Uba3, Ubap1, Ubap1l, Ube2f, Ube2g2, Ube3a, Ube3c, Ube4a, Ubiad1, Ubn2, Ubox5, Ubr2, Ubr7, Ubtf, Ubxn7, Uevld, Ufd1, Uggt1, Uhrf2, Ulk3, Unc5cl, Unc80, Unc93b1, Unkl,
Upk1b, Upk3b, Urb1, Urb2, Usp1, Usp10, Usp19, Usp28, Usp30, Usp40, Usp43, Usp45, Usp46, Usp48, Utp14a, Utp14b, Utp20, Utp23, Utp25, Utp3, Uvssa, Vangl1, Vat1l, Vav2, Vav3,
Vbp1, Vcl, Vdac2, Vdr, Vill, Vipr1, Virma, Vma22, Vmac, Vmn1r2, Vmn1r238, Vmn1r261, Vmn1r3, Vmn1r72, Vmn1r73, Vmn1r74, Vmn1r75, Vmn1r76, Vmn1r77, Vmn1r78, Vmn1r79, Vmn1r80, Vmn1r81, Vmn1r82, Vmn1r83,
Vmn1r84, Vps11, Vps13c, Vps33b, Vps39, Vps45, Vps52, Vps54, Vrk3, Vsig1, Vsig10, Vsig10l, Vwa5b1, Wbp1, Wdfy2, Wdpcp, Wdr11, Wdr12, Wdr27, Wdr3, Wdr36, Wdr37, Wdr4, Wdr43, Wdr46,
Wdr55, Wdr70, Wdr73, Wdr75, Wdr88, Wdr90, Wdr91, Wipi2, Wnk2, Xab2, Xkr8, Xlr, Xlr5a, Xlr5b, Xlr5c, Xpa, Xpnpep1, Xpo5, Xrcc3, Ybx3, Yipf4, Ylpm1, Ythdf2, Ywhag, Zbed4,
Zbtb1, Zbtb2, Zbtb24, Zbtb25, Zbtb26, Zbtb3, Zbtb33, Zbtb35, Zbtb37, Zbtb39, Zbtb41, Zbtb44, Zbtb48, Zbtb6, Zbtb7c, Zbtb8b, Zc2hc1a, Zc3h11a, Zc3h11d, Zc3h14, Zc3hav1l, Zdbf2, Zdhhc13, Zdhhc17, Zdhhc21,
Zdhhc23, Zdhhc24, Zdhhc4, Zdhhc5, Zdhhc6, Zfat, Zfc3h1, Zfp105, Zfp11, Zfp110, Zfp128, Zfp14, Zfp169, Zfp180, Zfp182, Zfp202, Zfp207, Zfp212, Zfp236, Zfp24, Zfp248, Zfp251, Zfp260, Zfp263, Zfp273,
Zfp276, Zfp280d, Zfp281, Zfp292, Zfp3, Zfp30, Zfp317, Zfp318, Zfp322a, Zfp324, Zfp329, Zfp346, Zfp362, Zfp369, Zfp382, Zfp383, Zfp384, Zfp39, Zfp397, Zfp398, Zfp420, Zfp426, Zfp429, Zfp445, Zfp446,
Zfp449, Zfp455, Zfp456, Zfp457, Zfp458, Zfp459, Zfp467, Zfp493, Zfp512b, Zfp518a, Zfp523, Zfp551, Zfp558, Zfp560, Zfp58, Zfp595, Zfp597, Zfp605, Zfp606, Zfp61, Zfp612, Zfp618, Zfp623, Zfp629, Zfp641,
Zfp647, Zfp65, Zfp652, Zfp664, Zfp687, Zfp689, Zfp7, Zfp708, Zfp711, Zfp712, Zfp72, Zfp729a, Zfp729b, Zfp738, Zfp748, Zfp759, Zfp763, Zfp770, Zfp784, Zfp791, Zfp82, Zfp821, Zfp839, Zfp85, Zfp853,
Zfp87, Zfp872, Zfp874a, Zfp874b, Zfp9, Zfp90, Zfp941, Zfp953, Zfp956, Zfp957, Zfp961, Zfp974, Zfy1, Zfy2, Zfyve27, Zfyve28, Zik1, Zkscan1, Zkscan16, Zkscan3, Zkscan4, Zkscan6, Zmat1, Zmiz2, Zmym1,
Zmym4, Zmym6, Zmynd8, Znfx1, Zng1, Zscan12, Zscan18, Zscan25, Zscan26, Zscan29, Zswim7, Zw10, Zyg11a

Transcription factor: Zfp78 (zinc finger protein 78)
